Set: cellular response to exogenous dsRNA
Species: Homo sapiens
Database: Harmonizome dataset GO Biological Process Annotations 2025
Description: Any process that results in a change in state or activity of a cell (in terms of movement, secretion, enzyme production, gene expression, etc.) as a result of an exogenous double-stranded RNA stimulus. (Gene Ontology, GO_0071360)
Link: http://amigo.geneontology.org/amigo/term/GO:0071360
Set type: biological process
Association: gene-biological process associations from curated gene annotations
Measurement: association by literature curation

Genes (15):
CGAS IFNB1 IFIT1 STING1 RALB MAVS ZCCHC3 FLOT1 DHX9 COLEC12 RIGI CAV1 PQBP1 MUL1 IFIH1
